GO term: exon-exon junction complex
Species: Candida albicans SC5314
Database: Gene Ontology annotations
Description: A multi-subunit complex deposited by the spliceosome upstream of messenger RNA exon-exon junctions. The exon-exon junction complex provides a binding platform for factors involved in mRNA export and nonsense-mediated mRNA decay.
Identifier: GO:0035145
Synonyms: EJC; exon junction complex
Parent terms: is a nuclear protein-containing complex
Aspect: cellular component
Evidence codes: IBA biological aspect of ancestor

Genes annotated directly (1):
- CAALFM_C203550CA (uncharacterized protein): part of, IBA
